Gene list: KCL22
Species: Homo sapiens
Database: Harmonizome dataset CCLE Cell Line Gene Mutation Profiles
Description: A Philadelphia chromosome-positive cell line established from peripheral blood of a patient with chronic myelogenous leukemia in blast crisis. (BRENDA Tissue and Enzyme Source Ontology, BTO_0004137)
Set type: cell line
Association: gene-cell line associations by mutation of gene in cell line
Measurement: gene mutation by hybrid capture sequencing

Genes (302):
DIP2C, AURKC, GOPC, MCM3AP, HIPK1, ROBO2, STK26, BICRA, NACA, TAOK2, GRK4, KCNH2, FRK, TRIM67, LDLR, RBBP8, ASPSCR1, MAST1, PAX3, TRIM36, APAF1, MAPKBP1, SLC29A1, NUP153, CBFA2T3,
MAML3, SP110, RGL1, TIAM1, RPS6KB2, BMP4, PRKCA, COL18A1, MTOR, CDC25C, MLH1, HSP90B1, TP53, DCLK2, PRCC, CACNB2, DOCK3, HEPH, AAK1, GTSE1, MCF2, FSCB, AFF4, STK10, IRF4,
MAP3K12, CCL3, ITPR2, RARA, ADAMTS18, ADAM28, TLN1, E2F1, TSC2, RUNX1T1, CDKL2, TNK2, UNC13C, P2RX7, NUDT10, ROR2, LAMA1, TGS1, NPR1, NOS2, EIF2AK4, MAML1, MYLK3, PAX5, DDB2,
SSX1, IRAK1, FKBP1A, FN1, PLAT, SYK, PRKCH, IRAK2, GRK2, CARD10, CARD14, FASN, HAPLN1, PIM1, DST, FANCD2, MSH6, STK32C, NUP98, SS18, NLK, MAMDC4, CREB3L2, WRN, BCL11B,
TTBK1, MAP3K14, PAK6, NR1H3, AFF3, RIPK1, STAT5A, ITGB4, CNTRL, NCAM1, SGK1, PTK6, PIK3CA, PIGU, NR1H2, MED13L, LMTK1, FGFR4, MARK2, MAPK6, CAMKK2, PHKG1, CHD5, MAPK12, MYH9,
FIP1L1, RGL4, FZD1, RECQL4, NIN, PKHD1, MAST2, HGF, SPEN, PKN3, TNFRSF4, ADGRG4, HSF1, PLK3, ADK, FBXW7, PLCG1, MST1R, EEF2K, SIK3, GLYAT, PPP1R3A, SMO, JAG2, ITPR1,
MSI2, CAD, PLPP5, PKN1, PI4KB, PML, MYLK, NR3C1, GRIA3, NR4A3, ADAM12, CASP4, ILK, KSR2, MTMR11, TFDP1, RGL3, RBM15, FLCN, STARD3, HERC2, SEPTIN9, HNF1B, RCBTB2, SCRIB,
MYCN, PDGFRB, PCM1, ABL1, IKZF3, PTCH2, MAP4K2, TFPT, CAMK4, ARID1A, AXIN1, ATP13A5, HNF1A, CSMD3, TNFRSF9, SPTAN1, DVL1, VEGFC, MATK, PIK3C2B, LRRK1, HDAC2, RELA, WNK1, RAB15,
SMG1, CSNK1D, HDAC8, MAX, CAMK1, NDE1, MAP2K6, PAX8, ABCC3, RPN1, FBN1, FURIN, PRAME, NLRP1, MUTYH, RPTOR, GRK3, CLTCL1, CDH2, MAP3K2, TRIM28, RPL22, PDCD11, VAV1, GRIK1,
NEK3, GUCY2C, NOS3, BCL9, RAPGEF2, TNNI3K, CYP2B6, CREBBP, UBR5, BRCA1, MAP3K1, MAP3K7, LMO2, FLNA, PRKDC, KNL1, EGF, PIK3CD, TFRC, NEXMIF, TP73, RNF130, THBS3, DAPK1, ING1,
FGFR3, BCL3, PTPRD, IGF1R, DICER1, SEPTIN5, MEN1, STK25, ARHGAP29, STRN4, BRCA2, STAT3, JAK3, AGAP2, DLC1, CREB1, EEF1D, HOXD11, TIMP3, GOLGA5, ADGRB3, ABCA3, RRM2, KALRN, RPS6KL1,
CDH1, SBDS, EPHA6, PLCB2, ITGA7, GH1, HMMR, GPHN, ACOXL, RASA3, PIM3, TEK, HDAC6, LRRK2, KLK7, RHPN2, XPO4, CAMK2G, NUP214, HSPA4, DMPK, TENM1, ETV1, FBN2, MLLT3,
TTN, VDR
